GO term: diadenosine polyphosphate metabolic process
Species: Candidozyma auris
Database: Gene Ontology annotations
Description: The chemical reactions and pathways involving diadenosine polyphosphate, a derivative of the nucleoside adenosine with phosphate groups attached.
Identifier: GO:0015959
Synonyms: diadenosine polyphosphate metabolism
Parent terms: is a nucleotide metabolic process
Child terms with annotated genes: diadenosine polyphosphate catabolic process (2)
Aspect: biological process
Evidence codes: IEA electronic annotation

Genes annotated directly (1):
- B9J08_002554: acts upstream of or within, IEA

Further genes annotated to more specific terms (1):
B9J08_000646
